Organism: Homo sapiens
Source: DisGeNET, all sources
Class: Disease or Syndrome

Score below 0.1, mostly text-mined (43):
- CDKN2A (cyclin dependent kinase inhibitor 2A)
- TP53 (tumor protein p53)
- PDXP (pyridoxal phosphatase)
- GEM (GTP binding protein overexpressed in skeletal muscle)
- KIR3DL1 (killer cell immunoglobulin like receptor, three Ig domains and long cytoplasmic tail 1)
- ASCL1 (achaete-scute family bHLH transcription factor 1)
- BCL2 (BCL2 apoptosis regulator)
- CALCA (calcitonin related polypeptide alpha)
- CAT (catalase)
- COL9A3 (collagen type IX alpha 3 chain)
- DAPK1 (death associated protein kinase 1)
- GSTT1 (glutathione S-transferase theta 1)
- HLA-B (major histocompatibility complex, class I, B)
- HLA-C (major histocompatibility complex, class I, C)
- HLA-DRB1 (major histocompatibility complex, class II, DR beta 1)
- IL10 (interleukin 10)
- KIR2DS1 (killer cell immunoglobulin like receptor, two Ig domains and short cytoplasmic tail 1)
- KIR3DL2 (killer cell immunoglobulin like receptor, three Ig domains and long cytoplasmic tail 2)
- TACSTD2 (tumor associated calcium signal transducer 2)
- MAL (mal, T cell differentiation protein (MAL blood group))
- MMP9 (matrix metallopeptidase 9)
- MUC4 (mucin 4, cell surface associated)
- MMUT (methylmalonyl-CoA mutase)
- PCNA (proliferating cell nuclear antigen)
- PIK3CA (phosphatidylinositol-4,5-bisphosphate 3-kinase catalytic subunit alpha)
- PLOD2 (procollagen-lysine,2-oxoglutarate 5-dioxygenase 2)
- POU4F1 (POU class 4 homeobox 1)
- RB1 (RB transcriptional corepressor 1)
- SLC2A1 (solute carrier family 2 member 1)
- SOD2 (superoxide dismutase 2)
- TERC (telomerase RNA component)
- TSHR (thyroid stimulating hormone receptor)
- RECK (reversion inducing cysteine rich protein with kazal motifs)
- DGCR2 (DiGeorge syndrome critical region gene 2)
- CADM1 (cell adhesion molecule 1)
- HPGDS (hematopoietic prostaglandin D synthase)
- APOBEC3G (apolipoprotein B mRNA editing enzyme catalytic subunit 3G)
- ST6GALNAC5 (ST6 N-acetylgalactosaminide alpha-2,6-sialyltransferase 5)
- RBM45 (RNA binding motif protein 45)
- MIR34A (microRNA 34a)
- LHX8 (LIM homeobox 8)
- MIR425 (microRNA 425)
- H3P10 (H3 histone pseudogene 10)

Disease: Cervix Diseases
UMLS: C0007867
